Relations of Homo sapiens PITX3 in MSigDB transcription factor motif sets, through Pathway Commons

PITX3 has its expression controlled by AR; GCM1; GTF3A; IRF1; MAX; MAZ; MYC; MYOD1; REPIN1; SMAD3; SP1; STAT1; STAT2; TCF3; TFAP4; TP53; UBP1; ZBTB14; ZBTB18.